Organism: Schizosaccharomyces pombe
Source: PomBase single-locus phenotype annotations

Genes whose perturbation gives this phenotype (2):
- rhp26 (SNF2 family helicase Rhp26): rhp26delta (deletion, cell growth assay) PMID:22658721
- cmb1 (cytosine-mismatch-binding protein 1): cmb1delta (deletion, cell growth assay) PMID:9804804

Phenotype: normal growth on N-methyl-N'-nitro-N-nitrosoguanidine
A phenotype in which vegetative cell population growth is normal (i.e. indistinguishable from wild type) in a medium containing N-methyl-N'-nitro-N-nitrosoguanidine (MNNG).
Identifier: FYPO:0007149
Synonyms: normal cell population growth in presence of N-methyl-N'-nitro-N-nitrosoguanidine; normal cell population growth on MNNG; normal cell population growth on N-methyl-N'-nitro-N-nitrosoguanidine; normal vegetative cell population growth on N-methyl-N'-nitro-N-nitrosoguanidine
Parent terms: is a normal vegetative cell population growth
